# Metacarpals 4 and 5 fusion

Organism: Homo sapiens
Source: Enrichr library Rare Diseases AutoRIF Gene Lists
Set type: genes associated with a disease
Resource: https://amp.pharm.mssm.edu/geneshot/

Genes (18):
PALM TP63 GDF5 FGF16 SALL3 EPHA3 HOXD13 KY REN SALL1 GLI3 EPHA4 CAST NOG PTCH1 TRIO SHH HOXA13
